# histone H3K79 trimethyltransferase activity

Organism: Mus musculus
Source: Gene Ontology annotations
Aspect: molecular function
Evidence codes: IEA electronic annotation; ISO sequence orthology

Catalysis of the reaction: L-lysyl79-[histone H3] + 3 S-adenosyl-L-methionine = 3 H+ + N6,N6,N6-trimethyl-L-lysyl79-[histone H3] + 3 S-adenosyl-L-homocysteine. This reaction is the successive addition of up to three methyl group to the lysine residue at position 79 of the histone H3 protein, producing H3K79me3.

Genes annotated directly (1):
- Dot1l (DOT1 like histone lysine methyltransferase): enables, IEA; ISO

Identifier: GO:0140956
Synonyms: histone H3K79 trimethylase activity; histone lysine N-trimethyltransferase activity (H3-K79 specific); histone trimethylase activity (H3-K79 specific); histone trimethyltransferase activity (H3-K79 specific); histone-H3K79 trimethyltransferase activity
Parent terms: is a histone H3K79 methyltransferase activity
